Gene list: spermatogenesis (GO:0007283)
Species: Danio rerio
Database: FishEnrichr library GO Biological Process 2018
Set type: genes annotated to a Gene Ontology biological process

Genes (29):
alkbh5, bag6l, brca2, brdt, dazap1, dnaaf1, fshb, fshr, hormad1, inpp5b, lgr4, lhb, lhcgr, mei4, mettl14, mettl3, mlh1, msh4, piwil2, sass6, styx, sycp3, tdrd1, tdrd7a, tdrd7b,
tdrd9, tert, tp53, trip13
